Curated Gene Ontology annotations of one organism
Evidence codes: ISS sequence or structural similarity

T=3 icosahedral viral capsid (cellular component, GO:0039617)
- ORF2 (Capsid polyprotein VP90): located in, ISS

host extracellular region (cellular component, GO:0043655)
- ORF2: located in, ISS

clathrin-dependent endocytosis of virus by host cell (biological process, GO:0075512)
- ORF2: involved in, ISS

Organism: Mamastrovirus 3
